Organism: Macaca mulatta
Source: Gene Ontology annotations
Aspect: molecular function
Evidence codes: IEA electronic annotation

Genes annotated directly (2):
- BLM (BLM RecQ like helicase): enables, IEA
- WRN (WRN RecQ like helicase): enables, IEA

GO term: forked DNA-dependent helicase activity
Unwinding a DNA helix containing forked DNA, driven by ATP hydrolysis.
Identifier: GO:0061749
Parent terms: is a DNA helicase activity
